PGK1 (phosphoglycerate kinase 1)
Homo sapiens, KEA3, PhosphoSitePlus 2021 library

Content: substrates from PhosphoSitePlus

Substrates (2):
PDK1 PGK1
